# wnt7bb

Organism: Danio rerio
Source: FishEnrichr library GO Biological Process 2018
Set type: genes annotated to a Gene Ontology biological process

Genes (52):
- alcama (activated leukocyte cell adhesion molecule a)
- ascl1a (achaete-scute family bHLH transcription factor 1a)
- ascl1b (achaete-scute family bHLH transcription factor 1b)
- bhlhe40 (basic helix-loop-helix family, member e40)
- bhlhe41 (basic helix-loop-helix family, member e41)
- birc5a (baculoviral IAP repeat containing 5a)
- birc5b (baculoviral IAP repeat containing 5b)
- cxcr4b (C-X-C motif chemokine receptor 4b)
- cxcr5 (chemokine (C-X-C motif) receptor 5)
- dicer1 (dicer 1, ribonuclease III)
- dmbx1a (diencephalon/mesencephalon homeobox 1a)
- dmbx1b (diencephalon/mesencephalon homeobox 1b)
- foxg1a (forkhead box G1a)
- gli1 (GLI family zinc finger 1)
- gli3 (GLI family zinc finger 3)
- hes2
- hes6 (hes family bHLH transcription factor 6)
- hey1 (hes related family bHLH transcription factor with YRPW motif 1)
- hey2 (hes related family bHLH transcription factor with YRPW motif 2)
- id1 (inhibitor of DNA binding 1, HLH protein)
- id3 (inhibitor of DNA binding 3)
- id4 (inhibitor of DNA binding 4)
- lama1 (laminin subunit alpha 1)
- LOC568110
- neurog1 (neurogenin 1)
- nrg1 (neuregulin 1)
- olig2 (oligodendrocyte lineage transcription factor 2)
- otpa (orthopedia homeobox a)
- otpb (orthopedia homeobox b)
- pacsin1a (protein kinase C and casein kinase substrate in neurons 1a)
- pacsin1b (protein kinase C and casein kinase substrate in neurons 1b)
- pbx4 (pre-B-cell leukemia transcription factor 4)
- pomgnt2 (protein O-linked mannose N-acetylglucosaminyltransferase 2 (beta 1,4-))
- prkci (protein kinase C, iota)
- prkcz (protein kinase C, zeta)
- ptf1a (pancreas associated transcription factor 1a)
- rest (RE1-silencing transcription factor)
- runx2a (RUNX family transcription factor 2a)
- runx2b (RUNX family transcription factor 2b)
- smo (smoothened, frizzled class receptor)
- sox19a (SRY-box transcription factor 19a)
- sox19b (SRY-box transcription factor 19b)
- sox1a (SRY-box transcription factor 1a)
- sox1b (SRY-box transcription factor 1b)
- sox21a (SRY-box transcription factor 21a)
- sox21b (SRY-box transcription factor 21b)
- supt5h (SPT5 homolog, DSIF elongation factor subunit)
- wnt11 (wingless-type MMTV integration site family, member 11)
- wnt4 (wingless-type MMTV integration site family, member 4)
- wnt4b (wingless-type MMTV integration site family, member 4b)
- wnt6a (wingless-type MMTV integration site family, member 6a)
- wnt6b (wingless-type MMTV integration site family, member 6b)
